Relations of Homo sapiens ARL4A in curated interaction databases, through Pathway Commons

ARL4A interacts with CCDC102B (IntAct/BioGRID) [PMID 25416956]; CCDC57 (IntAct/BioGRID) [PMID 25416956]; CYTH2 (BioGRID) [PMID 17804820]; DOCK1 (BioGRID) [PMID 21930703]; ELMO1 (BioGRID) [PMID 21930703]; ELMO2 (BioGRID) [PMID 21930703]; ELMO3 (BioGRID) [PMID 21930703]; EVI5 (IntAct/BioGRID) [PMID 32296183]; GCC2 (BioGRID) [PMID 22159419]; GOLGA2 (IntAct/BioGRID) [PMID 25416956, 32296183]; KPNA2 (BioGRID/HPRD) [PMID 10980193]; KRT19 (IntAct/BioGRID) [PMID 32296183]; MTUS2 (IntAct/BioGRID) [PMID 32296183]; POF1B (IntAct/BioGRID) [PMID 32296183]; RAC1 (BioGRID) [PMID 21930703]; SPATC1L (IntAct/BioGRID) [PMID 25416956].